Transcription factor: ZNF18 (zinc finger protein 18)
Species: Homo sapiens
Database: ChEA3 tissue library, hematopoietic
Content: genes co-expressed with the factor in samples of this tissue

Co-expressed genes (300):
OR5F2P, RNF186, ZNF597, WDR48, OR5K1, AGGF1P3, COX10, CCDC54, RP11-382J24.2, RP1-315G1.1, RP1-288M22.1, HSPH1, MARCHF6, NOAZFP, RPS24P1, FAM209A, RP1-13D10.5, KIR3DL3, ERICH3, RP11-804F13.2, CTC-490E21.12, RSPO4, MRPL42, SRSF8, NKIRAS2,
OR7E121P, AGGF1P10, ZNHIT1P1, DCAF1, WDR59, MTCYBP31, IGLV3-26, OLIG2, RP11-463D19.2, USP48, AC004381.6, AC110602.1, WWP1P1, AC016727.3, LATS1, MAPK7, MORF4L2P1, CSGALNACT1, RP11-345J4.3, RP11-548H18.2, RP11-227H15.7, RP11-468N14.11, CFL1P3, DENND6A, RP11-275I14.2,
PDILT, HACD1, RAMACL, RP11-8J23.1, LLPH, ZFPL1, LRRC37A9P, ATP8B2, GABRA1, RSPH10B, RSPH10B2, RP11-147I3.1, TBP, INSC, ARID5A, RPS2P24, DIPK2B, CTD-2262B20.1, ATP6V0D1, NUDT5, CFAP47, CRB3, NAIP, RP11-446E9.1, STAG2,
KLHL30, AC016582.2, MATN1, SGPP2, HYAL1, NPHS1, KCNN2, ANKRD44, SLC13A1, HECTD1, TMEM263, TRBJ2-1, GCFC2, RP11-81H14.3, MORF4L2, HAUS2, RNF115, TRGV8, RAP1BP3, MED21, WDR33, NEDD1, TSPYL1, SRRD, CDR2,
STAG3L3, CALHM6, CLUL1, ANAPC7, HMGB1P27, ATP5PBP1, ETFDH, FAM133B, ATP6V1E1P1, TRBJ2-2, GPM6B, WDR47, RP11-366I13.3, ECHS1, CAMK2D, AC005176.2, GNAS, SLC2A8, RP11-532L16.1, CRYGS, VCPIP1, XX-CR54.1, RP11-56H16.1, OR5L1, STAG3L2,
PHKB, STAG3L1, RFX7, UBXN4, FANCF, RP11-115D7.3, URGCP, ZMYM2, RP11-362F19.2, CFAP20DC, KCMF1, RP4-756H11.4, IFNE, BTF3P11, KIR3DX1, RP11-182I10.2, RPS24P6, MIER1, RP11-486A14.1, TMC7, SEPTIN7P7, ACOXL, LDLRAD1, CFAP92, RIPPLY3,
AC092106.1, LETM1, ZNF526, FMC1, FXYD3, WBP4, HCN1, NDE1P2, PABPC1P3, AC013470.8, CFAP221, NEURL1, SAMD8, RP11-611O2.3, NSG1, RPS7P14, RP11-317G22.2, AEBP2, GPR22, KLRC1, ZNF283, ATP6V1E1, RPS7P11, TRIP12, ANKAR,
AC005229.5, RPS2P46, RP5-1198O20.5, HAP1, ZNF738, NPTXR, RP11-15G8.1, DYNLT3, CNEP1R1, PSMC6, PLCXD3, UNC50, RNF149, BCL10, FNIP2, BHMT2, LIPE, ABCA10, ITCH, SLC30A8, RP11-157L3.11, SNAPC4, JKAMP, KATNAL1, WASHC2EP,
ZNF969P, FNBP1P1, RPL3P2, AKR1D1, CHCHD5, RP11-10D7.5, FGFR2, VPS53, GCC2, THEMIS2, NADK2, CPEB3, STRBP, TRIM59, NLRP8, ZSCAN31, ZNF724, RP5-1022E24.6, FHAD1, TMEM78, PANO1, CNDP1, EDEM1, HTR1D, ASB11,
ASB14, PAPOLA, SV2C, ARGLU1, TMEM184A, SRPK3, C11orf24, EXOSC3, POLR1G, CDKL3, ZNF774, PSMD14, HHEX, PKMP2, CTC-281F24.3, SLC29A4, RPS6P20, VSIG1, RP11-114G11.3, IRF4, RPS11P6, RP11-631M6.2, RPS3AP5, HECW1, IYD,
CTD-2192J16.15, PPP2R2C, PAX4, FBXW7, IMMT, EMC9, FRMD1, CYB561D1, TMEM40, CSTL1, ZC3H4, HSPA2, ACKR2, CTF1, RP11-244E17.1, MFN1, HOOK2, AC013404.1, TBCA, HES2, TMEM167B, NRIP1, MPPED2, MAPT, GGT6,
YWHAQP5, ZFYVE28, DPF1, LRRC74B, NGRN, RPS3AP6, RPS3AP26, DSTNP4, FBXO27, HMGN2P17, KIRREL3, C1QTNF6, MINDY4, PDCD4, IGFL4, RPL3P5, TNFSF9, PCDHB9, NOXRED1, IL12RB1, TRMT44, TBXA2R, IL15RA, UBE4A, BTF3P13
